Gene list: basomedial amygdaloid nucleus, posterior part
Species: Mus musculus
Database: Enrichr library Allen Brain Atlas
Set type: genes expressed above or below the brain average in a brain structure
Resource: http://www.brain-map.org/

Up-regulated or higher (301):
4933427D14Rik, Abhd14b, Abhd16a, Acot12, Acvr2a, Adgrl2, Ankle2, Ankrd61, Ap2m1, Arhgap19, Arhgef7, Armc10, Armc7, Armc9, Ascc2, Bnc1, Atg10, Auts2, B4galt6, Bcat2, Bcl2l2, Bdh2, Blcap, Brd8, C10ORF35,
C18ORF21, C19ORF44, Calhm5, Camk2d, Cpb2, Cbr1, Cbr4, Cbx3, Ccdc42, Ccdc83, Ccl4, Ccnd2, Cd2bp2, Cdh4, Cdh7, Cdrt4, Cep55, Chchd6, Chek1, Chic2, Chmp2b, Cmbl, Cmtm4, Cnot1, Cnot9,
Col23a1, Col4a1, Colgalt1, Commd10, Crb1, Crim1, Crnkl1, Csrnp2, Cyb5b, Cyp8b1, Dach1, Ddx39a, Des, Dhrs11, Dmwd, Dnajb12, Dnajc16, Dner, Dus1l, Dyrk1a, E2f4, Edf1, Eefsec, Efna1, Egln2,
Eif2ak3, Eif2b2, Eif4e3, Esr1, Exoc7, Fam110c, Fam149b, Fam162a, Fance, Fbf1, Fbxl6, Fem1a, Filip1, Flt1, Foxb1, Foxd1, Foxj3, Fyco1, Gas1, Glce, Glt8d1, Gmfb, Gmip, Gnpat, Gpr85,
Grhl1, Grin2d, Gtf2f2, Haus8, Ppox, Heatr1, Hemk2, Higd1b, Hinfp, Hip1, Hnf1b, Hpcal1, Hps1, Igdcc3, Ikbkb, Ilkap, Ipo13, Itga4, Kcnc4, Kcnk13, Kcnv2, Kctd4, Kctd6, Kdm4b, Kdm6a,
KIAA1598, Kif18a, Kif23, Klk9, L2hgdh, Lamb3, Lhfpl1, Lhx2, Lime1, Lman2l, Lmo7, LOC102723545, Lpl, Lsm12, Lypd1, Macrod2, Mapk3, Marcksl1, Mdp1, Meig1, Memo1, Metap1d, Mip, Mkln1, Mrps31,
Mrps5, Myh11, Myh4, MZT2A, N4bp2l1, Nectin1, Negr1, Nhsl1, Nkain2, Nr2f1, Oma1, Omg, Or1n2, Or2t1, Otulinl, Oxtr, P2ry12, Pak3, Pard6b, Parp14, Pcdh18, Pcgf1, Pcgf6, Pcsk9, Pcyox1,
Pde3b, Pde9a, Pex5, Picalm, Pip5k1b, Pkig, Pkp1, Plcz1, Plekhf2, Plk4, Plscr3, Ccn3, Pnmt, Polr2k, Ppm1g, Ppp1r7, Ppp2ca, Ppp4r3b, Prg2, Prkag2, Prkar1a, Prkcz, Rax, Prokr2, Prph2,
Prr3, Ptpn1, Ptrh2, Ptx3, Rab27a, Rbfox1, Rbm26, Rcan1, Rdh12, Rfx3, Riok3, Ripply3, Rnf121, Rnf130, Ror1, Rps6kb1, Rreb1, Rsrc1, Sbsn, Scyl1, Serp2, Sh3bp1, Shmt1, Six1, Slc16a14,
Slc25a43, Slc2a3, Slc4a10, Slc6a6, Slco3a1, Smoc1, Smpd4, Snrnp27, Snu13, Sox8, Spryd4, Ssr3, Sstr1, Stc2, Stim1, Tars1, Tceal9, Tek, Tex10, Tfcp2, Tfpt, Tgfb3, Tgfbr1, Thap2, Thbs3,
Thra, Tlx1, Tmed1, Tmem39b, Tmem9, Tmem9b, Tmlhe, Tnpo3, Top2b, Traf1, Trafd1, Trh, Trhr, Trim24, Trmt5, Trpc4ap, Trpc7, Trub1, Tsc22d1, Ttc14, Txndc11, Ube2a, Ube2e3, Uhrf2, Ulbp1,
Usp10, Usp24, Uxs1, Vit, Vkorc1l1, Vldlr, Vps11, Vps4a, Washc1, Wtip, Xpo7, Xrcc6, Yme1l1, Ywhab, Zdhhc21, Zdhhc5, Zdhhc6, Zfand5, Zfp593, Zfp64, Zfp647, Zfp706, Zfyve21, Zhx1, ZNF395,
Zxdc

Down-regulated or lower (300):
A4galt, Acadl, Acbd7, Ccr10, Actr5, Adamtsl3, Adss1, Agtrap, Ahnak, Akap12, Alpi, Anxa5, Apeh, Arhgef10l, Arhgef15, Armc5, Arrdc5, Art3, Aspa, Atp8b1, Awat2, B4galt4, Baz2b, Bcl6b, C17ORF89,
C2ORF44, C4ORF36, C9ORF50, C9ORF69, C9orf72, Ca14, Ca2, Carmil1, Cavin4, Ccdc116, Ccdc120, Ccdc61, Cd109, Cd3g, Cdc50b, Cdr2l, Cdyl2, Cebpg, Cep43, Cfh, Cfl2, Cib1, Cib3, Cldn11, Cldn12,
Clec14a, Clec4d, Clec5a, Clic4, Clvs1, Cndp1, Cntn2, Cntn6, Col4a5, Cpeb2, Crppa, Cryab, Cryba2, Cryba4, Crygn, Csrp1, Cyb5d1, Cyp27a1, Dcp1b, Ddx11, Deptor, Disp1, Dnajc25, Dnajc5b, Dock11,
Drc11, Dscc1, Dtwd2, Elovl5, Endog, Ephb1, Ergic2, Ern1, Esyt1, Fads6, Fam163a, Fam170b, FAM205A, Fam78b, Fermt3, Fmnl3, Fmo3, Fn3k, Fndc5, Fpr2, G6pdx, Gatm, Glb1l, Gngt1, Gp2,
Gpr179, Gpx2, Gramd2b, Grhl2, Gsn, Gtpbp8, Gtse1, Gsr, H1f3, H1f6, H2aj, Hadhb, Has3, Hcn2, Hcn3, Hemgn, HIST2H3A, Hivep1, Hjurp, Hormad1, Hoxa10, Iah1, Il6st, Inpp5a, Isca2,
Itfg2, Itga5, Itga7, Itgb1bp1, Kbtbd12, Kcnh2, Kcnh8, Kcnip4, Kcnj10, KIAA1407, Kif13a, Klc4, Klhl1, Klk6, Krtcap3, Larp4, Lgi3, Lgi4, Lin54, Lipa, Llgl1, Lpar1, Lpar6, Lpcat1, Lpo,
Lrg1, Lrig3, Lrrc10b, Lrrc8c, Ltc4s, Magea10, Map2k6, Mbip, Mcm8, Metrn, Mier1, Mkrn3, Mobp, Mog, Mrps11, Msi1, Mag, Nags, Nalcn, Nanos1, Nanos3, Ndrg1, Ndufb5, Neil1, Nif3l1,
Nmral1, Npc1, Nphs1, Nr1h2, Nrip2, Ntn4, Ntrk1, Nup54, Nus1, Opalin, Or10j5, Or4k5, Or4n5, Or52l1, Ostf1, P2ry1, Padi2, Pak4, Pals2, Pappa2, Paqr5, Paqr8, Patl2, Pcdhb8, Pdcl2,
Pdp2, Pex13, Phactr4, Phospho1, Pilra, Pirt, Pkn3, Plcb4, Plekhh1, Plin3, Plod1, Pls1, Plscr5, Pom121l2, Ppie, Ppm1n, Ppp1r14a, Pptc7, Prdx1, Prr9, Psat1, Psmb9, Ptgds, Ptger1, Pmp22,
Pym1, Qrich2, Rab44, Rad50, Rasa4, Rasgrp2, Rbm3, Rbpjl, Rinl, Rnf144a, Rpp30, Rtn4ip1, Samd10, Scn1a, Scn4b, Septin4, Septin7, SERHL2, SERPINB1, Sit1, Slc25a39, SLC35E2B, Slc38a2, Slc6a13, Snupn,
Sorbs3, Sox13, Sox15, Spast, Spata3, Spesp1, Stk24, Stk33, Stxbp3, Suclg1, Sufu, Syde1, Tchp, Tektl1, Tex13b, Tifa, Tjp2, Tmem169, Tmem67, Tmem87b, Tpo, Tpra1, Tprkb, Trim36, TRIM6-TRIM34,
Trim66, Trmu, Tsc22d3, Tstd2, Ttbk2, Ttk, Ttyh2, Tubb1, Uba7, Ube2u, Ugt8a, Uqcr10, Urod, Vcl, Vsig10l, Vwf, Wdr54, Zan, Zcchc17, Zic5, ZNF251, ZNF567, ZNF804B, Zpbp, Zscan5b
